GO term: cortical cytoskeleton organization
Species: Bos taurus
Database: Gene Ontology annotations
Description: A process that is carried out at the cellular level which results in the assembly, arrangement of constituent parts, or disassembly of cytoskeletal structures in the cell cortex, i.e. just beneath the plasma membrane.
Identifier: GO:0030865
Synonyms: cortical cytoskeleton organisation
Parent terms: is a cytoskeleton organization
Child terms with annotated genes: cortical actin cytoskeleton organization (19); cortical microtubule organization (5)
Aspect: biological process
Evidence codes: IBA biological aspect of ancestor; IEA electronic annotation

Genes annotated directly (2):
- PTK2B (protein tyrosine kinase 2 beta): involved in, IEA
- WDR1 (WD repeat domain 1): involved in, IEA

Genes annotated directly: involved in, IBA (5):
- PPP2R3C (protein phosphatase 2 regulatory subunit B''gamma)
- RAC1 (Rac family small GTPase 1)
- RAC2 (Rac family small GTPase 2)
- RHOBTB1 (Rho related BTB domain containing 1)
- RHOBTB2 (Rho-related BTB domain containing 2)

Further genes annotated to more specific terms (24):
MISP RAB13 TLN1 ARF6 PLEK PPFIA1 ACTR3 EPB41L1 ARPC2 ACTR3B EPB41L3 KIF21A LLGL1 ROCK2 KANK1 ROCK1 NCKAP1L ARPC1A EPB41L2 ARPC1B KCNC3 RTKN EPB41 PAFAH1B1
